# Galactorrhea

Organism: Homo sapiens
Source: DisGeNET, all sources
Class: Finding

Score 0.3 or more (1):
PRL

Score 0.1 to 0.3 (5):
MEN1 PRLR AIP CDH23 GPR101

UMLS: C3665358
